GO term: regulation of chemokine activity
Species: Danio rerio
Database: Gene Ontology annotations
Description: Any process that modulates the frequency, rate or extent of chemokine activity.
Identifier: GO:1900136
Parent terms: is a regulation of cytokine activity; is a regulation of receptor binding
Aspect: biological process
Evidence codes: IGI genetic interaction

Genes annotated directly (1):
- arrb2a (arrestin, beta 2a): acts upstream of or within, IGI with ZFIN:ZDB-MRPHLNO-120821-1, ZFIN:ZDB-MRPHLNO-120821-3, ZFIN:ZDB-MRPHLNO-121119-1 PMID:22791893
